Organism: Homo sapiens
Source: Harmonizome dataset GeneSigDB Published Gene Signatures
Set type: PubMedID
Association: gene-PubMedID associations by PubMedID of publication reporting gene signature
Measurement: association by data aggregation

Genes (263):
SEMA3B, MCM7, BPHL, PSMD10, ENO1, KLF4, RNF6, USP6, UBAP2L, ESF1, HNRNPDL, TCEA1, TOP2A, H3-3A, HAT1, HMGB2, CD151, RPS23, RND3, PABPN1, SNRPF, ABCA1, GHITM, ACTR2, MAP4K3,
STK4, CBX6, TRIM28, PRKAR1A, AP3S1, ACSL4, TRIP6, RPL23, PRKAR2B, CYC1, LUM, UBL3, NFAT5, ADGRB3, ITGA3, TRAP1, WDR44, RNF34, GOLGA4, TMEFF1, UBE2B, CCN2, SNRPE, PTPN12, ITGAE,
UGP2, MYBL2, CPNE3, RFC3, DPM2, ZNF189, PLOD2, CMAS, ADSS2, PLK1, BAG2, ATP5MC3, MRPS30, SMS, HMGA1, NR2F2, TOP2B, HSD17B2, SAP30, NPTX2, MARCKS, VDAC2, PRNP, KIF11, PPIL4,
CLK1, RAB2A, ADAM9, RNGTT, AMD1, CCNA2, RASL10A, CAPN1, SRSF10, TMBIM6, SLC7A6, ELK3, CACYBP, IFT46, TH, CCNC, SEC61G, PIGK, CRYZ, SDC4, GNAI3, FAH, GBE1, LFNG, DNAJC25,
PRDX3, ARPC4, TKT, CEP43, CHDH, TBC1D31, HNRNPA2B1, FAM3C, PRPF3, CRIPT, CELF3, TLE5, CD2AP, ARHGAP35, RCN2, HGS, IL13RA2, SH3BGRL, ELF1, RRM2B, TAB2, NDUFA1, ACVR1, WBP1, RPL3,
ARHGDIA, CUL7, SDCBP, CGGBP1, RHOC, NEFM, PDIA4, GCSH, KIF5C, PPP1CA, FKBP4, PCNA, CLIP1, GRB14, CDKN1B, VDAC1, TAX1BP1, SRP19, AGL, PA2G4, ARFGEF2, DPM1, RAB1A, SUPT5H, CREBL2,
VBP1, CDK2AP1, PDLIM5, FAM89B, SUCO, AHCY, BET1, PTGER2, ATP5F1B, CSNK1G2, TANK, PPAT, OPN3, GMFB, TNKS2, TAGLN2, ACTN1, PSMA3, LTBP1, LAMP2, GGH, SSB, RABGGTB, MSH2, CLPTM1,
PLS3, HNRNPH2, CNIH1, TK1, GALNT7, DEK, VRK1, SMPDL3A, IMPDH1, STAG1, ANXA1, SNX4, FZD7, UTP14A, ACSL3, EIF4G1, COX7C, CDK1, CCNG2, SUB1, BLOC1S6, RAB23, FGF13, USP16, PSIP1,
LEPROT, AHCYL1, MCM5, RPS21, RAD23B, NUBP2, JAG1, NEO1, FIBP, PLPP2, HMGN1, RNF14, ITGB8, PDCD10, TRA2B, SOX30, AP2A2, RABAC1, EIF4G3, MTREX, SNRPB2, BCKDK, FBXO9, ARL1, DPYD,
ATP5PB, NFYB, RECK, GADD45G, TMA16, HPRT1, STAT1, ITGB1BP1, OTUD4, RECQL, PTS, MEIS2, TAF5, NFE2L3, LAMTOR3, ATRX, ENG, SNX18, REEP3, EVI2B, PMS1, RASSF7, MTRR, EIF3M, PFN2,
RPS13, SHOC2, MAP2K4, MAP3K8, PMAIP1, RPIA, NEK1, SMAD4, HMGCS2, CAPNS1, TMED2, EEF2, TMSB4X

Set: 16424041-SuppTable2
Study: PMID:16424041
Link: http://genesigdb.org/genesigdb/signaturedetail.jsp?signatureId=16424041-SuppTable2
